# inositol catabolic process

Organism: Candidozyma auris
Source: Gene Ontology annotations
Aspect: biological process
Evidence codes: IEA electronic annotation

The chemical reactions and pathways resulting in the breakdown of inositol, 1,2,3,4,5,6-cyclohexanehexol, a growth factor for animals and microorganisms.

Genes annotated directly (2):
- CJI97_003193: acts upstream of or within, IEA
- B9J08_003121: acts upstream of or within, IEA

Identifier: GO:0019310
Synonyms: inositol breakdown; inositol catabolism; inositol degradation; vitamin Bh catabolic process; vitamin Bh catabolism
Parent terms: is a inositol metabolic process; is a polyol catabolic process
